Organism: Caenorhabditis elegans
Source: WormEnrichr library GO Cellular Component GeneRIF
Set type: genes linked to the term through PubMed papers that mention both

Genes (14):
- cps-6 (Endonuclease G, mitochondrial)
- dnc-1 (Dynactin subunit 1;Dynein associated protein domain-containing protein)
- vps-39 (CNH domain-containing protein;Vacuolar protein sorting-associated protein 39 homolog)
- hsf-1 (Heat shock transcription factor hsf-1)
- lgg-2 (Protein lgg;Protein lgg-2)
- phb-2 (Mitochondrial prohibitin complex protein 2)
- vps-32.1 (Charged multivesicular body protein 4b)
- rab-10 (Ras-related protein Rab-10)
- hpk-1 (Homeodomain-interacting protein kinase 1)
- mtm-3 (Phosphatidylinositol-3,5-bisphosphate 3-phosphatase MTMR3)
- kin-1 (cAMP-dependent protein kinase catalytic subunit)
- unc-104 (Kinesin-like protein unc-104)
- lgg-1 (Protein lgg-1)
- atg-9 (Autophagy-related protein 9)

Set: autophagosome (GO:0005776)
